Organism: Rattus norvegicus
Source: Rat Genome Database disease ontology annotations
Evidence codes: ISO sequence orthology; ISS sequence or structural similarity

Genes annotated directly (5):
- Best1 (bestrophin 1): ISO from CTD; ISO from ClinVar PMID:10737974; ISS from MouseDO
- Htra1 (HtrA serine peptidase 1): susceptibility, ISO PMID:22893068
- Impg1 (interphotoreceptor matrix proteoglycan 1): ISO from CTD
- Impg2 (interphotoreceptor matrix proteoglycan 2): ISO from CTD; ISS from MouseDO
- Prph2 (peripherin 2): ISO from CTD; ISO from ClinVar PMID:11139241; ISO PMID:12566026; 2 more

Further genes annotated to more specific terms (1):
Cdhr1

Disease: vitelliform macular dystrophy
A macular degeneration that it is characterized by the disruption of cells in a small area near the center of the retina, the macula and may cause progressive vision loss.
Identifier: DOID:0050661
Synonyms: juvenile-onset vitelliform macular dystrophy; vitelliform dystrophy; vitelliform macular dystrophies
Parent terms: is a macular degeneration; is a Hereditary Eye Diseases
Child terms with annotated genes: Vitelliform Macular Dystrophy 1 (1); Vitelliform Macular Dystrophy 2 (4); Vitelliform Macular Dystrophy 5 (2); Vitelliform Macular Dystrophy 3 (2); Vitelliform Macular Dystrophy 4 (1)
